Phenotype: adult mushroom body gamma-lobe
Species: Drosophila melanogaster
Database: FlyBase phenotype annotations (phenotypic class, or the anatomical structure affected)
Description: Subregion of the adult mushroom body medial lobe (Ito et al., 2014). It is composed of the axons of gamma Kenyon cells (Ito et al., 2014).
Identifier: FBbt:00013695
Synonyms: gamma L; gamma-lobe of adult mushroom body
Parent terms: is a synaptic neuropil subdomain; is a mushroom body neuropil subdivision; part of medial lobe of adult mushroom body

Genes whose perturbation gives this phenotype (21):
- dac (dachshund): dac<3> (somatic clone) PMID:10821764; dac<P> PMID:10821764; dac<3> PMID:15818552
- robo3 (roundabout 3): robo3<1> PMID:16003521
- babo (baboon): babo<9> (somatic clone) PMID:12736205; babo<9> (somatic clone) PMID:12581521
- 14-3-3zeta (14-3-3zeta): 14-3-3ζ<K52N> PMID:36001342
- plum (plum): plum<V11X> (cell autonomous, somatic clone) PMID:31611773
- usp (ultraspiracle): usp<3> (P-stage) PMID:15084281
- ena (enabled): ena<210> (somatic clone) PMID:32191286; ena<23> (somatic clone) PMID:32191286; ena<LL03568> (somatic clone) PMID:32191286; 1 more
- fmb (fused mushroom bodies): fmb<1> PMID:8790424
- Tao (Tao): Tao<EP1455> PMID:21248138
- kis (kismet): kis<LM27> (adult stage, somatic clone) PMID:20716578; kis<LM27> (pupal stage, somatic clone) PMID:20716578
- Ten-a (Tenascin accessory): Ten-a<cbd-KS96> PMID:4020527
- SMC1 (Structural maintenance of chromosomes 1): SMC1<LL01162> (pupal stage, somatic clone) PMID:18267091; SMC1<LL01162> (adult stage, somatic clone) PMID:18267091
- Eip75B (Ecdysone-induced protein 75B): Eip75B<ΔC> (adult stage, somatic clone) PMID:26771490; Eip75B<Δ51> (adult stage, somatic clone) PMID:26771490
- chic (chickadee): chic<Δ29-33> (somatic clone) PMID:32191286
- Rpn6 (Regulatory particle non-ATPase 6): Rpn6<k00103> (somatic clone) PMID:12818174
- Rpn8 (Regulatory particle non-ATPase 8): Rpn8<k08003> (somatic clone) PMID:12818174
- drl (derailed): drl<2> PMID:9858681; drl<2> PMID:9767102
- Hr51 (Hormone receptor 51): Hr51<LL04325> (adult stage, somatic clone) PMID:26771490
- dati (datilografo): dati<KG02689> PMID:25291190
- drosha (drosha): drosha<ΔE859K> PMID:24474768
- Nos (Nitric oxide synthase): Nos<Δall> (P-stage) PMID:26771490; Nos<ΔN-ter> (P-stage) PMID:26771490; Nos<Δ15> (P-stage) PMID:26771490
